Schistosomiasis mansoni
Homo sapiens, DisGeNET, all sources

UMLS: C0036330
Class: Disease or Syndrome

Score 0.3 or more (3):
NOS2 SOD1 TLR9

Score 0.1 to 0.3 (1):
IL13

Score below 0.1, mostly text-mined (23):
- IFNG (interferon gamma)
- IL10 (interleukin 10)
- TNF (tumor necrosis factor)
- GOT2 (glutamic-oxaloacetic transaminase 2)
- SPP1 (secreted phosphoprotein 1)
- APOE (apolipoprotein E)
- CCR5 (C-C motif chemokine receptor 5)
- CNR1 (cannabinoid receptor 1)
- MAPK14 (mitogen-activated protein kinase 14)
- FBN2 (fibrillin 2)
- GAPDH (glyceraldehyde-3-phosphate dehydrogenase)
- HLA-DQB1 (major histocompatibility complex, class II, DQ beta 1)
- ICAM1 (intercellular adhesion molecule 1)
- IL4R (interleukin 4 receptor)
- IL5 (interleukin 5)
- IL15 (interleukin 15)
- POMC (proopiomelanocortin)
- REN (renin)
- RNASE3 (ribonuclease A family member 3)
- CCL3 (C-C motif chemokine ligand 3)
- STAT3 (signal transducer and activator of transcription 3)
- TGFB1 (transforming growth factor beta 1)
- VWF (von Willebrand factor)
